Organism: Mus musculus
Source: Gene Ontology annotations
Aspect: biological process
Evidence codes: IBA biological aspect of ancestor; IDA direct assay; IEA electronic annotation; ISO sequence orthology; ISS sequence or structural similarity

Genes annotated directly (3):
- Pank2: involved in, IEA; ISO
- Vnn1 (vanin 1): involved in, ISS; IBA; IEA; ISO
- Vnn3 (vanin 3): involved in, IDA PMID:11491533; IBA

GO term: pantothenate metabolic process
The chemical reactions and pathways involving pantothenate, the anion of pantothenic acid, the amide of beta-alanine and pantoic acid. It is a B complex vitamin that is a constituent of coenzyme A and is distributed ubiquitously in foods.
Identifier: GO:0015939
Synonyms: pantothenate metabolism; vitamin B5 metabolic process; vitamin B5 metabolism
Parent terms: is a modified amino acid metabolic process; is a monocarboxylic acid metabolic process
